Organism: Homo sapiens
Source: Harmonizome dataset GO Biological Process Annotations 2023
Set type: biological process
Association: gene-biological process associations from curated gene annotations
Measurement: association by literature curation

Genes (26):
ATP12A, ATP1A1, ATP1A2, ATP1A3, ATP1A4, ATP1B1, ATP1B2, ATP1B3, ATP4A, ATP4B, CYP11B2, CYP4A11, CYP4F12, CYP4F2, FXYD2, SCNN1A, SCNN1B, SCNN1D, SCNN1G, SLC12A1, SLC12A2, SLC12A3, SLC8A1, SLC9A1, SLC9B2,
TMPRSS4

Set: sodium ion homeostasis
Any process involved in the maintenance of an internal steady state of sodium ions within an organism or cell. (Gene Ontology, GO_0055078)
Link: http://amigo.geneontology.org/amigo/term/GO_0055078
